Organism: Homo sapiens
Source: Enrichr library Rare Diseases AutoRIF Gene Lists
Set type: genes associated with a disease
Resource: https://amp.pharm.mssm.edu/geneshot/

Genes (174):
CALM1, MYH7, SPR, NOS1AP, MYBPC3, SHD, KCNQ2, FH, STAR, ANK2, DRD4, AKAP9, KCNE3, SLC18A1, CFI, SCN1B, OTC, S1PR1, PTPN12, KCNE5, NUBP1, CD4, CYP3A5, CAVIN1, GAPDH,
MVP, BID, KCNK6, CERKL, JAK3, CYP2B6, NMS, NAV1, LCT, SRI, ADRA2C, MOS, KCNJ8, KCNG1, NODAL, SPX, HRAS, UBC, FSTL1, KCNJ5, RYR2, DBP, TPTE, KCNH2, INA,
CALM2, SLC6A2, HCN2, SP1, RET, AFM, MOK, SMS, KCTD1, PAX3, SCN4A, AGA, PKP2, IGF2, PAH, CA1, CAV3, ERG, PALM, GAN, KCNK1, SCN5A, C9, SNTA1, CYP1A2,
CACNA1C, CAD, FABP7, HAND2, GJB6, NUCLEOLIN, KCNH1, KCNJ2, KCNA10, TPM4, ATP2B4, IK, F10, NRG3, MED1, GRIA1, TF, ACYP2, DSE, KCNE2, CALM3, CIC, MAK, KIT, HMOX1,
SCN2B, MYH6, NEDD4, NGF, BAD, DSP, CASQ2, PTS, KCNH6, PALLD, HP, PPIG, KCNN2, AGTR1, ALK, CAV1, PRKAG2, NTM, KCNQ1, CHUK, HDAC4, NES, SCN4B, TYR, RYR1,
AGT, TNNT2, KCNA5, LTK, PAX7, SCD, SLCO3A1, OGT, FHL2, NOS1, ABCC9, ESR1, BMP4, ADRB1, NQO1, APC, TERT, NEDD4L, PRKN, KCNE1, AP1G2, ZNF385B, MUC2, MYC, TPM3,
LMNA, SCN3B, COIL, KCNV2, APCS, TLE5, CSMD2, REN, CYP19A1, MAL, INS, CYP3A4, CA2, CYP2D6, SLC6A9, CELF4, GJB2, KY, RHO, PTPN11, RYR3, TG, HCN4, ARNT

Gene set: Long QT syndrome 11
